Factor: ZBTB21 (zinc finger and BTB domain containing 21)
Organism: Homo sapiens
Source: GTRD 20.06
Method: at least one ChIP-seq meta-cluster of the factor in the promoter, -1000 to +100 bp from the transcription start site

Bound genes (2514):
AARS2, AARSD1, AASDH, AASDHPPT, AASS, ABCA15P, ABCA8, ABCC10, ABCE1, ABHD16A, ABHD2, ABI3BP, ABITRAM, AC004771.3, AC004803.1, AC005392.3, AC005393.1, AC005520.5, AC005523.1, AC005540.1, AC005597.1, AC005614.1, AC005837.4, AC006213.2, AC008667.3,
AC008667.4, AC008897.2, AC008937.1, AC009107.1, AC009133.2, AC009812.1, AC010327.5, AC011481.1, AC012065.1, AC013565.3, AC015795.1, AC016738.1, AC017083.1, AC018653.3, AC020910.5, AC022146.2, AC022447.2, AC022509.4, AC023034.2, AC023509.3, AC025283.2, AC025437.3, AC026401.1, AC026471.1, AC026471.4,
AC026765.2, AC027307.1, AC034102.3, AC068205.1, AC068418.1, AC068473.5, AC069213.1, AC073869.5, AC074044.1, AC074194.1, AC083843.2, AC084809.1, AC087521.3, AC090844.2, AC092295.1, AC092944.1, AC098679.1, AC099542.1, AC100788.1, AC104123.1, AC104695.4, AC104984.2, AC106739.1, AC109322.1, AC112236.2,
AC114488.3, AC116025.2, AC124067.1, AC125494.1, AC127002.2, AC137630.3, AC137735.1, AC142472.1, AC211476.2, AC239799.1, AC245014.3, ACAD9, ACADSB, ACAP3, ACAT2, ACBD5, ACER3, ACHE, ACO2, ACOT7, ACOT9, ACOX3, ACP2, ACTBL2, ACTMAP,
ACTR1B, ADAM7-AS2, ADAMTS1, ADAMTS6, ADAMTSL5, ADAP2, ADAT1, ADNP2, ADO, ADRA1A, AF111167.1, AF129075.2, AFF4-DT, AGFG2, AGPAT4, AHCYL1, AHI1, AHI1-DT, AHSA2P, AIG1, AIMP2, AJ003147.1, AJ003147.2, AKR1D1, AKT1S1,
AL008635.1, AL020997.2, AL022724.2, AL033381.2, AL049648.1, AL078604.2, AL118558.3, AL121944.1, AL132857.1, AL138995.1, AL139035.1, AL139099.4, AL139246.4, AL157392.4, AL157813.1, AL160291.1, AL161421.1, AL161937.1, AL353651.1, AL353708.3, AL355075.4, AL357033.3, AL357078.1, AL359636.1, AL359878.1,
AL360181.4, AL392046.1, AL451085.1, AL590822.1, AL592431.1, AL627171.1, AL731577.2, AL732314.6, ALDH1A2, ALG1, ALG13, ALKBH3-AS1, AMN1, AMN1-AS1, AMZ2, ANAPC10, ANAPC15, ANAPC2, ANK2, ANKRD11, ANKRD13C, ANKRD17, ANKRD17-DT, ANKRD24, ANKRD37,
ANKS1B, ANO8, AOPEP, AP000347.2, AP005137.2, AP005329.3, AP1G1, AP1G2, AP1S2, AP2B1, APBA3, APBB2, APBB3, APOLD1, APTX, ARAP1, ARB2A, AREL1, ARF4, ARFGEF2, ARFIP1, ARFIP2, ARG2, ARHGAP1, ARHGAP24,
ARHGAP26, ARHGEF12, ARID2, ARIH1, ARIH2, ARL14EPL, ARL4A, ARL4D, ARL5B, ARMC5, ARMCX3, ARNT, ARPP19, ARRDC5, ARV1, ARVCF, ASB16-AS1, ASCC1, ASGR1, ASH2L, ASXL3, ATAD2, ATAD3A, ATAD3B, ATF3,
ATF4, ATF6, ATF6-DT, ATG16L1, ATG7, ATL2, ATN1, ATOSA, ATP1B3, ATP2B1, ATP2C1, ATP5ME, ATP6V0C, ATP6V1E2, ATP9B, ATPAF1, ATR, ATRX, ATXN7L1, AURKA, AVPI1, AXL, B3GALT9, B3GAT3, B4GALT6,
B4GAT1, B4GAT1-DT, BACC1, BACH2, BARHL2, BAZ2A, BBC3, BBS7, BBS7-DT, BCAN-AS2, BCAR3, BCAS2, BCL11A, BCL11B, BCL2L13, BCL6, BDKRB2, BDNF-AS, BDP1, BECN1, BEST1, BET1, BEX1, BEX2, BEX3,
BEX4, BIK, BIN3, BIRC2, BLOC1S1, BLTP1, BMF, BMS1, BNC2, BNIP3L, BOD1L1, BOLA1, BRAF, BRCA1, BRD2, BRF2, BRK1, BRWD1, BTBD7, BTBD9, BTG1, BTG3-AS1, BUD31, BX284668.6, BYSL,
C10orf95-AS1, C11orf65, C12orf43, C12orf60, C19orf47, C1D, C1GALT1C1, C1orf185, C1orf74, C22orf31, C22orf46P, C2CD3, C2CD4C, C2CD5, C2orf92, C3orf38, C4orf33, C5orf15, C6orf52, C9orf72, CA12, CA5BP1, CABP1, CABP1-DT, CACNB2,
CACNG2, CACYBP, CADM1-AS1, CALM2, CAMK2N1, CAMLG, CAMSAP2, CAMTA2, CAPN9-AS1, CAPNS1, CAPS2, CAPZA1, CAPZA2, CARM1, CARNMT1, CASC3, CASP9, CBFA2T2, CBR3, CBR3-AS1, CBX4, CBX8, CCAR2, CCDC15, CCDC157,
CCDC169, CCDC169-SOHLH2, CCDC174, CCDC192, CCDC25, CCDC47, CCDC59, CCDC77, CCDC86, CCDC9, CCIN, CCL4, CCN1, CCN3, CCND2, CCNH, CCNI, CCNL1, CCNT1, CCT2, CCT6B, CCT8, CD2AP, CD2BP2, CD55,
CD63, CDADC1, CDC14B, CDC26, CDC42, CDC42BPA, CDC42EP1, CDC42EP4, CDC42SE1, CDC45, CDC5L, CDCA2, CDCA5, CDHR3, CDIP1, CDIPT, CDIPTOSP, CDK11A, CDK11B, CDK20, CDK2AP2, CDK5, CDV3, CEBPZ, CELF6,
CENPE, CENPK, CENPP, CENPU, CENPW, CEP15, CEP295NL, CEP44, CEP57, CFAP119, CFAP20, CFAP61, CFAP68, CFAP96, CFDP1, CGA, CGGBP1, CGN, CHAF1A, CHD2, CHEK1, CHEK2, CHFR, CHGB, CHILL1,
CHMP1B, CHMP2A, CHP1, CHPF, CIAO3, CIB1, CIC, CIDECP1, CIMAP1C, CIRSR, CKMT2-AS1, CKS2, CLASP2, CLCN3, CLCN6, CLDN6, CLDND1, CLIC1, CLIP1, CLK1, CLP1, CLPP, CLPTM1, CLSTN3, CMTR1,
CMTR2, CNDP2, CNIH3, CNN1, CNOT2, CNTROB, COG3, COL4A5, COL4A6, COL6A2, COLGALT1, COPA, COPE, COPS2, COPS7A, COQ10A, COQ4, COQ5, COQ7, COQ7-DT, COQ8A, CORO1C, COX10, COX10-DT, COX18,
COX4I1, COX7A2, COXFA4L2, CP, CPEB1, CPEB2-DT, CPEB3, CPNE1, CREB1, CREB3L2, CREB5, CREM, CRNKL1, CROCCP3, CRTC2, CRY2, CSF1, CSGALNACT1-AS1, CSNK1D, CSNK1G2, CSNK1G2-AS1, CSNK2A2, CSTF1, CSTF2T, CSTF3,
CSTF3-DT, CTC1, CTDNEP1, CTDP1, CTDP1-DT, CTDSPL2, CTNNA1, CTNNAL1, CTNNB1, CTR9, CTU2, CUL7, CUX1, CWC22, CWC25, CXCL2, CXorf38, CYB5D2, CYCS, CYP26B1, CYP4V2, CYP4X1, CYSTM1, CYTH1, CZIB,
CZIB-DT, DAPK1, DARS1-AS1, DAXX, DAZAP2, DCAF11, DCAF13, DCPH1, DCTN2, DCTN3, DCTN4, DCUN1D3, DDX10, DDX18, DDX19A, DDX19A-DT, DDX19B, DDX27, DDX42, DDX49, DDX51, DEDD2, DENND2B, DENND4A, DENND4B,
DENND5A, DEPDC4, DESI1, DGUOK, DHDDS, DHRS1, DHX29, DHX33, DHX36, DHX40, DISC1, DLD, DLG4, DLX6, DMAC2, DMAC2L, DMAP1, DMGDH, DNAAF10, DNAI1, DNAJB11, DNAJB2, DNAJB6, DNAJC14, DNAJC18,
DNAJC27, DNAJC27-AS1, DNMT1, DNTTIP1, DNTTIP2, DOCK4, DOK1, DPEP2NB, DPP8, DPP9, DRC2, DRC8, DSE, DSN1, DSTYK, DTX4, DUS2, DUS3L, DUSP1, DUSP3, DXO, DYNC1I2, DYNC2I2, DYNLT3, DZIP1L,
E4F1, EAPP, EARS2, ECD, ECE1, EDC3, EEF2, EEFSEC, EFCAB14, EFCAB14-AS1, EFCAB7, EFHB, EFHD2, EGR2, EGR3, EGR4, EHD4, EHHADH, EIF1, EIF1AX, EIF2A, EIF2AK3, EIF2AK3-DT, EIF2B1, EIF3H,
EIF3I, EIF3K, EIF4A1, EIF4G2, EIF6, ELF1, ELK4, ELL2, ELN-AS1, ELOVL5, ELOVL7, ELP1, ELP5, EMC1-AS1, EMC10, EMC3, EMC8, EMD, EMX2, EMX2OS, ENAH, ENSA, ENSG00000004866, ENSG00000105793, ENSG00000120709,
ENSG00000124224, ENSG00000124593, ENSG00000137843, ENSG00000139323, ENSG00000141979, ENSG00000145391, ENSG00000151327, ENSG00000154874, ENSG00000158169, ENSG00000165121, ENSG00000166272, ENSG00000167774, ENSG00000170919, ENSG00000174840, ENSG00000176124, ENSG00000176222, ENSG00000177337, ENSG00000180385, ENSG00000181222, ENSG00000184220, ENSG00000188223, ENSG00000198106, ENSG00000204685, ENSG00000205971, ENSG00000206828,
ENSG00000213204, ENSG00000214347, ENSG00000215154, ENSG00000215447, ENSG00000216621, ENSG00000217746, ENSG00000220204, ENSG00000223473, ENSG00000223635, ENSG00000223725, ENSG00000223734, ENSG00000223797, ENSG00000224157, ENSG00000224412, ENSG00000224614, ENSG00000225226, ENSG00000225760, ENSG00000225880, ENSG00000226133, ENSG00000227198, ENSG00000227492, ENSG00000227702, ENSG00000227775, ENSG00000227925, ENSG00000228144,
ENSG00000228274, ENSG00000228293, ENSG00000228327, ENSG00000228624, ENSG00000228917, ENSG00000229612, ENSG00000230098, ENSG00000230124, ENSG00000230695, ENSG00000231304, ENSG00000231467, ENSG00000231516, ENSG00000231529, ENSG00000231584, ENSG00000232298, ENSG00000233396, ENSG00000233405, ENSG00000233483, ENSG00000233858, ENSG00000234509, ENSG00000235159, ENSG00000235647, ENSG00000235790, ENSG00000236318, ENSG00000236617,
ENSG00000237021, ENSG00000237054, ENSG00000237298, ENSG00000237553, ENSG00000237786, ENSG00000237945, ENSG00000238287, ENSG00000239332, ENSG00000240875, ENSG00000244036, ENSG00000245904, ENSG00000245958, ENSG00000246263, ENSG00000247324, ENSG00000248222, ENSG00000249069, ENSG00000249898, ENSG00000250362, ENSG00000250629, ENSG00000250770, ENSG00000251151, ENSG00000251301, ENSG00000251537, ENSG00000253227, ENSG00000253330,
ENSG00000253553, ENSG00000253695, ENSG00000254536, ENSG00000254610, ENSG00000254678, ENSG00000254929, ENSG00000255139, ENSG00000255198, ENSG00000255339, ENSG00000255508, ENSG00000255513, ENSG00000255568, ENSG00000255790, ENSG00000255966, ENSG00000256164, ENSG00000256742, ENSG00000256825, ENSG00000256837, ENSG00000257097, ENSG00000257155, ENSG00000258311, ENSG00000258325, ENSG00000258529, ENSG00000258691, ENSG00000258704,
ENSG00000258924, ENSG00000259066, ENSG00000259348, ENSG00000259467, ENSG00000259595, ENSG00000259943, ENSG00000260219, ENSG00000260233, ENSG00000260404, ENSG00000260443, ENSG00000260537, ENSG00000260584, ENSG00000260669, ENSG00000260729, ENSG00000260778, ENSG00000260927, ENSG00000261215, ENSG00000261332, ENSG00000261423, ENSG00000262099, ENSG00000262703, ENSG00000262810, ENSG00000263884, ENSG00000264176, ENSG00000264772,
ENSG00000264845, ENSG00000265257, ENSG00000267001, ENSG00000267022, ENSG00000267120, ENSG00000267144, ENSG00000267191, ENSG00000267265, ENSG00000267278, ENSG00000267642, ENSG00000267750, ENSG00000268133, ENSG00000269038, ENSG00000269460, ENSG00000269476, ENSG00000269519, ENSG00000269533, ENSG00000269590, ENSG00000270090, ENSG00000270177, ENSG00000270673, ENSG00000270761, ENSG00000272086, ENSG00000272146, ENSG00000272192,
ENSG00000272195, ENSG00000272556, ENSG00000272645, ENSG00000272677, ENSG00000272693, ENSG00000272752, ENSG00000272772, ENSG00000272888, ENSG00000272994, ENSG00000273025, ENSG00000273049, ENSG00000273129, ENSG00000273155, ENSG00000273269, ENSG00000273432, ENSG00000274430, ENSG00000275198, ENSG00000275294, ENSG00000275613, ENSG00000276784, ENSG00000276805, ENSG00000277496, ENSG00000277602, ENSG00000278773, ENSG00000278982,
ENSG00000279086, ENSG00000279306, ENSG00000279329, ENSG00000279691, ENSG00000279865, ENSG00000279901, ENSG00000280155, ENSG00000280351, ENSG00000280440, ENSG00000280607, ENSG00000280734, ENSG00000280852, ENSG00000281311, ENSG00000283108, ENSG00000283151, ENSG00000283189, ENTPD1-AS1, EPB41, EPB41L3, EPHA2, EPM2AIP1, EPS8, ERC1, ERCC5, ERG28,
ERGIC2, ERH, ERI2, ERLIN2, ESS2, ESYT1, ESYT2, ETF1, ETFBKMT, ETS2, ETV2, ETV3, ETV4, EXD1, EXO1, EXO5, EXOSC2, EXOSC4, EXTL3, FAAP20, FABP5P3, FADS1, FAHD2A, FAM117A, FAM131A,
FAM149B1, FAM174A, FAM174A-DT, FAM186A, FAM20B, FAM228B, FAM241B, FAM76A, FAM76B, FAM87B, FANCD2, FANK1, FANK1-AS1, FASTKD4, FBXL18, FBXL9P, FBXO16, FBXO24, FBXO27, FBXO31, FBXO34, FBXO34-AS1, FBXO8, FBXW2, FCF1,
FDXACB1, FEM1A, FERRY3, FES, FEZF2, FGD6, FHL1, FIBP, FILIP1, FKBP15, FKBP1A, FKBP7, FKBPL, FLRT3, FMO4, FN1, FO704657.1, FOSB, FOSL2, FOXA1, FOXB1, FOXD3, FOXD3-AS1, FOXO3, FOXQ1,
FOXRED1, FRA10AC1, FRAT1, FRMD4B, FRMD5, FRS3, FXYD2, FXYD3, FYRD1, FYTTD1, FZR1, G3BP2, GABARAP, GABARAPL1, GABARAPL2, GABPB2, GALE, GALK2, GALNT11, GALNTL5, GAPDH, GAPDHS, GAR1, GAR1-DT, GARIN5A,
GATC, GBA1, GCC2, GDF9, GDPGP1, GEM, GEMIN8, GET4, GFI1B, GFOD1, GGA1, GGT1, GHITM, GIN1, GINS3, GIT2, GLA, GLG1, GLI3, GLIDR, GLOD4, GLRX3, GLYCTK, GLYR1, GMPR2,
GNAI3, GNAS, GNB2, GNG12-AS1, GNG7, GNL1, GNL2, GNL3, GOLGA2, GOLGA3, GOLPH3, GOSR1, GPAM, GPBP1, GPR107, GPR19, GPR85, GPRC5A, GPS2, GRAMD1A, GRHL3, GS1-24F4.2, GSC, GSTCD, GTF2B,
GTF2F1, GTF2H3, GTF2IP12, GTF2IRD1P1, GTPBP2, GTPBP3, GTPBP4, GTPBP8, GUCD1, GUF1, GUK1, GUSBP11, GUSBP2, GZF1, GZMB, H2AC12, H2AC15, H2AC16, H2AC6, H2AZ2-DT, H2BC12, H2BC15, H2BC16P, H3-3B, H3C6,
H4C4, H4C5, HACD1, HADH, HAND2, HAND2-AS1, HAPLN2, HAR1B, HAS2-AS1, HAT1, HAUS2, HAUS5, HAUS5-DT, HAX1, HBP1, HCG18, HCG20, HDAC10, HDAC2, HDAC6, HDAC7, HDX, HECA, HERPUD2, HERPUD2-AS1,
HES4, HEXA, HEXA-AS1, HEXIM1, HIF1AN, HINT3, HIPK1, HIPK1-AS1, HIRIP3, HIST1H3B, HIVEP3, HLA-DQA1, HLA-DQB1, HM13, HMBOX1, HMG20A, HMGB1, HMGCR, HMGN1, HNRNPA3, HNRNPD, HNRNPH2, HOMER1, HOXB5, HOXB6,
HOXB9, HOXC10, HOXC5, HPS4, hsa-mir-423, HSD17B1-AS1, HSF1, HSPA4, HSPA9, HSPBAP1, HSPBP1, HSPD1, HSPE1, HSPE1-MOB4, HSPH1, HTD2, HYAL3, IBA57-DT, ICE1, ID1, IDH3B, IDH3G, IDI1, IER2, IFRD1,
IFT172, IFT20, IFT57, IFT74, IGF1, IGF1R, IGF2BP3, IGFL4, IGHV3-73, IGSF3, IK, IKBKB, IKBKB-DT, IKZF5, IL4R, ILF2, ILF3, ILF3-DT, ILRUN, ILRUN-AS1, IMPDH2, ING3, ING4, INHBA, INHBE,
INO80, INO80E, INPP5A, INTS12, INTS9, IPO9-AS1, IQGAP2, IQGAP2-AS1, IRF2BP1, IRF9, ISCA1, ISG15, ISG20, ISG20L2, ISL2, ISLR2, ITFG2, ITFG2-AS1, ITGA7, ITGB3BP, ITPRIP, IWS1, IZUMO1, JADE2, JARID2,
JARID2-AS1, JMJD1C, JMJD4, JMY, JOSD1, JOSD2, JPX, KAT5, KAT6A, KAT7, KATNB1, KBTBD3, KBTBD4, KBTBD7, KBTBD8, KCNB1, KCNC3, KCNK1, KCTD10, KCTD2, KCTD5, KCTD8, KCTD9, KDM1A, KDM1B,
KDM2B, KDM3A, KDM5A, KDM6A, KDM6B, KIAA0319, KIAA0513, KIAA1143, KIAA1217, KICS2, KIF15, KIF18A, KIF2C, KIF9, KIFC1, KLC1, KLC4, KLHDC10, KLHDC2, KLHDC9, KLHL18, KLHL20, KLHL21, KLHL32, KLKP1,
KMT5C, KNL1, KPNA2, KPNB1, KPNB1-DT, KRABD3, KRT17, KRT75, KYAT1, LAMP1, LAPTM4A, LAPTM4B, LARP7, LARS1, LBX1-AS1, LCDR, LCMT2, LCP1, LDAH, LDHA, LDLR, LEKR1, LENG8, LENG8-AS1, LETM2,
LGI4, LGR5, LIAS, LIN7C, LINC00240, LINC00355, LINC00652, LINC00869, LINC00921, LINC01010, LINC01013, LINC01128, LINC01144, LINC01275, LINC01353, LINC01359, LINC01409, LINC01411, LINC01553, LINC01664, LINC01739, LINC01778, LINC01852, LINC01874, LINC02172,
LINC02274, LINC02366, LINC02454, LINC02609, LINC02709, LINC02831, LINC02955, LINC03011, LINC03040, LIPT1, LMBR1L, LMF2, LMNA, LMNB1, LMNB1-DT, LMTK2, LNC-LBCS, LNPK, LOC100288637, LOC100507250, LOC100996437, LOC101927018, LOC101927702, LOC101928053, LOC101929269,
LOC101929270, LOC101929408, LOC102723834, LOC105370024, LOC105372295, LOC105372725, LOC105373496, LOC107984948, LOC124900275, LOC124903670, LOC124903852, LOC124904613, LOC124904917, LOC127814295, LOC646012, LOC730098, LOXL3, LPP, LRCH4, LRFN4, LRIF1, LRP11, LRP2BP, LRP6, LRRC51,
LRRC57, LRRC59, LRRC63, LRRC8A, LRRC9, LRRCC1, LRRTM2, LSG1, LSM10, LSM2, LSMEM1, LTAP1, LTN1, LTV1, LUC7L, LURAP1L-AS1, LY6K, LYAR, LYRM1, LYSET, LYSMD2, LYST, MACF1, MACO1, MAFF,
MAFK, MAGOH, MAGOH-DT, MAGOHB, MAGT1, MAOA, MAP1LC3B, MAP2K1, MAP2K5, MAP3K11, MAP3K12, MAP3K13, MAP3K7, MAP4K1, MAPDA, MAPK8IP3, MAPK9, MAPK9-DT, MAPKAPK5, MAPKAPK5-AS1, MAPRE2, MARCHF4, MARCHF5, MARCOL, MASTL,
MATCAP1, MATN1-AS1, MAZ, MBIP, MCF2L, MCM10, MCOLN1, MCTS1, MCTS2, MDN1, MDP1, MED14, MED18, MED20, MED21, MED24, MED26, MED29, MED30, MEF2C, Metazoa_SRP, METTL15, METTL25, METTL25B, METTL2B,
METTL4, MEX3B, MFAP1, MFHAS1, MFN2, MGME1, MGRN1, MIB2, MICAL2, MICALL1, MICOS10-DT, MILIP, MIMS1, MIR132, MIR194-1, MIR212, MIR3124, MIR3143, MIR378A, MIR3913-1, MIR4428, MIR4512, MIR4522, MIR4530, MIR4727,
MIR4733, MIR4757, MIR4999, MIR5091, MIR5188, MIR548AW, MIR615, MIR6790, MIR759, MIR9-1HG, MIRLET7I, MIRLET7IHG, MLF1, MLF1-DT, MLH1, MLXIP, MMP16, MMP24OS, MNT, MOAP1, MORC2, MORN3, MPHOSPH9, MPZL3, MRM3,
MRPL1, MRPL13, MRPL2, MRPL33, MRPL39, MRPL4, MRPL47, MRPL54, MRPL55, MRPS15, MRPS30, MRPS30-DT, MRRF, MSANTD3, MSI2, MSL1, MTBP, MTCH2, MTF2, MTFMT, MTHFD2, MTHFR, MTMR9, MTO1, MTREX,
MTRFR, MTTP, MTURN, MTUS1, MUL1, MVK, MYH9, MYL12A, MYL5, MYL6, MYL6B-AS1, MYO3A, MYOCD, MZF1, NAA80, NAF1, NAGPA, NANS, NARS2, NAT14, NBEAL1, NBR2, NCAM1, NCAM1-AS2, NCAPH2,
NCBP2, NCBP2AS2, NCOA7, NCOR2, NCSTN, NDC80, NDEL1, NDUFA2, NDUFA7, NDUFAF7, NDUFB5, NDUFB6, NDUFB8, NDUFS3, NDUFS5, NDUFV2, NECAP1, NEDD1, NEDD8, NEDD8-MDP1, NELFA, NELFE, NF1, NFATC4, NFKB2,
NFU1, NFYC, NICN1, NKAPP1, NKILA, NKRF, NLRX1, NME1, NME1-NME2, NME2, NME5, NOAZFP, NOC4L, NOL6, NOL8, NOP10, NOP53, NOP58, NOP9, NOSIP, NOTCH2NLA, NPAS3, NR1H2, NR1H3, NR2C1,
NR2E1, NR2F1-AS1, NR2F6, NR4A1, NR4A3, NR6A1, NRBF2, NRBP1, NSL1, NSMCE1, NSMCE1-DT, NSMCE2, NSMCE3, NSRP1, NSUN4, NSUN6, NTAN1, NTF3, NTS, NUBP1, NUBPL, NUCB2, NUDT18, NUDT9, NUF2,
NUFIP2, NUMA1, NUP107, NUP133, NUP153, NUP214, NUP42, NUP98, NUS1, NUTM1, NXN, NYAP1, OCIAD1, ODF2L, OGDH, OGDHL, OPA3, OR1X5P, ORC1, ORMDL3, OSBP, OSTM1, OXCT1, OXSR1, P3H3,
PABIR3, PABPC1, PABPN1, PACRGL, PAFAH1B2, PAFAH2, PAK1, PAK1IP1, PAM, PAOX, PARK7, PARL, PARP2, PBRM1, PCBP1, PCBP1-AS1, PCBP2, PCGF3, PCK1, PCNP, PCNX3, PCSK1, PCSK2, PCSK6, PCSK6-AS1,
PDAP1, PDCD7, PDE4A, PDE4D, PDE4DIP, PDE4DIPP6, PDE7A, PDE7B, PDE8A, PDE8B, PDHA1, PDK1, PDPR, PDS5A, PDZD8, PEAK1, PEF1, PELI2, PEMT, PER1, PES1, PEX11G, PEX6, PFAS, PFKFB2,
PGAP2, PHC3, PHF1, PHF12, PHF20, PHF21A, PHF3, PHF5A, PHLPP1, PICALM, PICK1, PIGA, PIK3CA, PIK3CA-DT, PIK3R4, PINX1, PIP5KL1, PITPNM2, PITX2, PKDCC, PKIB, PKM, PLA2G4E-AS1, PLAA, PLAT,
PLBD2, PLCD3, PLCL2, PLD3, PLEKHA5, PLEKHG1, PLEKHH3, PLEKHM1, PLPP7, PMEPA1, PMS2, PMS2P4, PMVK, PNN, PNO1, PNPLA6, PNRC1, POC1B-GALNT4, POFUT2, POGLUT1, POGZ, POLDIP2, POLG, POLG-DT, POLR1F,
POLR1H, POLR1HASP, POLR2J4, POLR2K, POLR2M, POLR3B, POM121, POP4, PPAN, PPAN-P2RY11, PPFIA3, PPIEL, PPIG, PPIL4, PPIP5K2, PPM1A, PPM1K, PPM1K-DT, PPME1, PPP1R11, PPP1R12C, PPP1R15A, PPP1R15B, PPP2CA, PPP2CB,
PPP2R3B, PPP2R5C, PPP3R1, PPP4C, PPP6R1, PPTC7, PRC1, PRDM10, PRDM10-DT, PRECSIT, PRICKLE2-AS3, PRKAG2, PRKCE, PRKG1, PRMT2, PRMT5, PRMT5-DT, PRMT9, PRPF38A, PRPF4, PRPF6, PRPSAP1, PRR3, PRRC2A, PRRC2C,
PRRG2, PRSS16, PRSS23, PRSS27, PSD2-AS1, PSD3, PSENEN, PSKH1, PSMD3, PSMG3-AS1, PSTK, PTCH1, PTGS2, PTOV1, PTPN23, PTPRG-AS1, PTPRN, PTRH1, PUM3, PURB, PXN-AS1, QSER1, R3HDM2, R3HDM2-DT, RAB11A,
RAB11B, RAB11B-AS1, RAB1A, RAB21, RAB2B, RAB30, RAB30-DT, RAB5A, RAB5IF, RAB6A, RAB6C-AS1, RAB7A, RABGEF1, RACGAP1, RAD18, RAD23A, RAD51AP1, RAD51C, RAD52, RAET1G, RALGAPA1, RANBP2, RAPGEF6, RARA, RARB,
RASSF2, RBBP5, RBFOX2, RBKS, RBM12, RBM18, RBM22, RBM28, RBM3, RBM42, RBMS2, RCAN1, RCAN2, RCBTB2, RCHY1, RDH13, RECQL5, RELB, RERE, REV3L, REXO4, RFC1, RFC2, RFC3, RFTN1,
RFX1, RGS20, RGS5, RHBDF2, RHCE, RHEB, RHOJ, RHOQ, RIC8B, RIMKLB, RING1, RLF, RLIM, RMDN3, RMND1, RN7SL1, RN7SL2, RN7SL371P, RN7SL446P, RN7SL525P, RN7SL93P, RNA5SP146, RND1, RND2, RNF138,
RNF139, RNF139-DT, RNF150, RNF166, RNF168, RNF187, RNF220, RNF40, RNF43, RNF44, RNF7, RNMT, RNPS1, RNU4-2, RNU6-1228P, RNU6-1276P, RNU6-8, RNU6-859P, RNU6-951P, RNU7-27P, RNVU1-1, RNVU1-14, RNVU1-15, RNVU1-2, RNVU1-22,
RNVU1-23, RNVU1-27, RNVU1-28, RNVU1-2A, RNVU1-3, RNVU1-31, RNVU1-4, RNVU1-6, RO60, RP9, RPF2, RPGR, RPL12P49, RPL13A, RPL15, RPL18, RPL21, RPL23, RPL23AP79, RPL24, RPL27, RPL3, RPL31, RPL32P27, RPL34,
RPL34-DT, RPL36, RPL38, RPL5, RPL8, RPL9, RPLP0, RPN1, RPP14, RPPH1, RPRD1A, RPS11, RPS13, RPS14, RPS2, RPS20P17, RPS21, RPS21-DT, RPS25, RPS26, RPS27, RPS28, RPS29, RPS7, RPSAP31,
RRAS, RRM1, RRM2B, RRN3P1, RRP1, RRP12, RSPH1, RSPH1-DT, RTEL1, RTEL1-TNFRSF6B, RTF2, RTL8A, RUBCN, RUNDC3A, RUVBL1, RUVBL2, S100A2, S1PR2, SAP30BP, SAR1A, SAXO3, SBF1P2, SBK1, SCAF1, SCARNA16,
SCAT2, SCFD1, SCG5-AS1, SCLT1, SCML1, SCN1B, SCN3B, SCRN3, SCYL2, SDAD1P1, SDR39U1, SEC14L1, SEC22B, SEC24A, SEC61A1, SECISBP2, SELENOK, SELENOP, SEMA6A, SENP6, SEPTIN7P13, SEPTIN7P2, SEPTIN7P9, SERINC3, SERP1,
SERTAD4, SESN1, SETD9, SF1, SF3A1, SF3A3, SF3B5, SF3B6, SGIP1, SGO1, SGTA, SH2B1, SH2D2A, SH3BP5L, SH3GL2, SHANK2, SHISA5, SIAH1, SIDT2, SIRAL2, SIRT6, SIVA1, SKIC2, SKIL, SKOR2,
SLC19A2, SLC22A11, SLC22A17, SLC25A26, SLC25A3, SLC25A32, SLC25A33, SLC25A36, SLC25A37, SLC25A53, SLC29A1, SLC30A5, SLC30A9, SLC31A1, SLC35A4, SLC35B1, SLC35D4, SLC35E1, SLC35H1, SLC38A6, SLC39A3, SLC39A9, SLC49A4, SLC4A1AP, SLC6A12,
SLC6A15, SLC71A2, SLC71A3P, SLC8A2, SLC9A1, SLC9A6, SLC9A8, SLC9B1, SMAD1, SMAP2, SMARCA5, SMARCAD1, SMARCAD1-DT, SMARCD2, SMCHD1, SMG5, SMG6, SMG7, SMG7-AS1, SMG8, SMIM2-AS1, SMPD1, SMU1, SNAP25, SNAP47,
SNAPC5, SND1, SNHG11, SNHG15, SNHG17, SNHG20, SNHG25, SNHG8, SNORA21, SNORA24, SNORA50C, SNORA78, SNORD104, SNORD118, SNORD43, SNRPA, SNRPD3, SNRPE, SNU13, SNX10-AS1, SNX2, SNX33, SNX5, SOCS1, SOD1,
SOD2, SPAG4, SPAG6, SPAG9, SPART, SPART-AS1, SPATA2, SPATA6, SPATA7, SPHK2, SPINT2, SPIRE1, SPRED2, SPRYD4, SPSB4, SPTAN1, SPTY2D1, SQSTM1, SRCIN1, SRD5A3-AS1, SREBF2, SRFBP1, SRP54, SRP72, SRPRA,
SRRD, SRRM1, SRSF3, SRSF5, SS18L2, SSNA1, SSR4, ST13, ST7L, STAG3L3, STAG3L4, STAG3L5P, STARD10, STARD3NL, STAT3, STAT6, STEEP1, STK38L, STK40, STMN3, STMN4, STRA6, STRAP, STX12, STX4,
STX6, STXBP3, SULT2B1, SULT4A1, SUPT7L, SUSD1, SWI5, SYAP1, SYCP2L, SYN1, SYNPO2, SYTL2, TADA1, TAF10, TAF11, TAF13, TAF4B, TARBP2, TARS2, TATDN3, TAX1BP1, TBC1D15, TBC1D16, TBC1D17, TBC1D22A,
TBC1D25, TBC1D32, TBCCD1, TBL1X, TBL3, TBPL1, TCEANC, TCF3, TCIM, TCTN3, TEAD1, TEX14, TFCP2, TFE3, TFRC, TGFB1, TGFB3, THADA, THAP3, THAP6, THAP8, THOC1, THOC5, THRAP3, THUMPD1,
TIGD4, TIMM10B, TIMM17A, TIPIN, TIPRL, TJP1, TLCD5, TLK2, TM2D1, TM9SF4, TMBIM1, TMBIM4, TMC5-AS1, TMEM121B, TMEM126A, TMEM127, TMEM128, TMEM144, TMEM147, TMEM147-AS1, TMEM165, TMEM198, TMEM198B, TMEM208, TMEM222,
TMEM234, TMEM248, TMEM255A, TMEM259, TMEM260, TMEM42, TMEM79, TMEM9, TMF1, TMOD1, TMTC4, TMUB1, TMUB2, TNFAIP1, TNFRSF10B, TNFRSF19, TNKS, TNPO2, TOM1, TOMM22, TOP3B, TOR1AIP1, TOX4, TP53BP1, TP53INP2,
TPM3, TPM4, TPMT, TPT1, TRA2A, TRAF3IP2, TRAF3IP2-AS1, TRAJ7, TRAPPC1, TRAPPC2B, TRAPPC4, TRBV13, TRCR1, TRIAP1, TRIB1, TRIM15, TRIM28, TRIM39, TRIM4, TRIP6, TRMT10A, TRMT10C, TRMT44, TRMT5, TRPC4AP,
TRUB2, TSC1, TSC22D1, TSC22D3, TSC22D4, TSG101, TSGA10, TSHZ2, TSKU, TSKU-AS1, TSLIG2, TSLIG3B, TSPAN31, TSPYL4, TSSC4, TTC1, TTC13, TTC16, TTC19, TTC4, TTC6, TTLL5, TUBA1A, TUBA1C, TUBGCP6,
TUFM, TUT1, TXLNB, TXN2, TXNL1, TXNRD1, TYW2, TZMP1, U2AF1L4, UBA52, UBAC1, UBAP1, UBAP2L, UBB, UBC, UBE2A, UBE2H, UBE2Q1, UBE2Q2P12, UBE2S, UBE2V1, UBE2V2, UBE3B, UBE4A, UBFD1,
UBN1, UBQLN1, UBQLN1-AS1, UBR1, UBR4, UBXN8, UCHL5, UFD1, UFSP2, UHRF1, ULBP1, ULBP2, UMPS, UNC5B-AS1, UNC79, UQCC4, UQCRB, UQCRC2, UQCRFS1-DT, UQCRQ, USP11, USP16, USP19, USP2, USP2-AS1,
USP30, USP36, USP48, USPL1, UTP14A, UTP23, UTP4, UVSSA, VANGL1, VCPKMT, VEZT, VGF, VIM, VMA12, VMP1, VPS18, VPS37B, VPS45, VPS4B, VPS53, VTA1, VTRNA1-1, VTRNA1-2, VWA7, VWA8,
WARS2-AS1, WASHC5, WBP1, WBP11, WDR26, WDR37, WDR55, WDR62, WDR82, WDR83, WDR83OS, WFDC3, WHR1, WIPI1, WNT10A, WNT3, WNT8A, WNT9B, WSB1, WWTR1, XKR6, XPNPEP3, XPO6, XPO7, XRCC2,
XRCC6, XRN2, YIPF7, YJU2B, YME1L1, YPEL4, YTHDC1, YTHDC2, YTHDF3, YWHAZ, Y_RNA, Z82244.2, ZBED8L, ZBTB10, ZBTB11, ZBTB21, ZBTB22, ZBTB40, ZBTB48, ZBTB49, ZC3H10, ZC3H12C, ZC3H4, ZCCHC24, ZCCHC7,
ZCCHC8, ZCCHC9, ZDBF2, ZDHHC4, ZDHHC7, ZEB2, ZFHX2, ZFP30, ZFP36L1, ZFP92, ZFPL1, ZFYVE27, ZGRF1, ZKSCAN1, ZKSCAN2, ZMPSTE24, ZNF10, ZNF121, ZNF140, ZNF143, ZNF143-AS1, ZNF146, ZNF155, ZNF165, ZNF180,
ZNF181, ZNF19, ZNF200, ZNF213, ZNF213-AS1, ZNF217, ZNF221, ZNF222, ZNF225, ZNF23, ZNF25, ZNF25-DT, ZNF26, ZNF260, ZNF263, ZNF266, ZNF268, ZNF274, ZNF277, ZNF284, ZNF3, ZNF304, ZNF331, ZNF335, ZNF367,
ZNF382, ZNF384, ZNF394, ZNF408, ZNF410, ZNF417, ZNF426, ZNF426-DT, ZNF438, ZNF460, ZNF460-AS1, ZNF490, ZNF501, ZNF529, ZNF529-AS1, ZNF540, ZNF543, ZNF547, ZNF548, ZNF549, ZNF555, ZNF561, ZNF561-AS1, ZNF562, ZNF565,
ZNF571, ZNF574, ZNF580, ZNF581, ZNF585A, ZNF593, ZNF627, ZNF629, ZNF649, ZNF664, ZNF674, ZNF674-AS1, ZNF683, ZNF684, ZNF687, ZNF711, ZNF76, ZNF77, ZNF778, ZNF778-DT, ZNF780A, ZNF780B, ZNF787, ZNF790-AS1, ZNF791,
ZNF827, ZNF839, ZNF875, ZNF891, ZNRD2, ZPR1, ZSCAN21, ZSCAN23, ZSCAN5A, ZSCAN5A-AS1, ZSWIM6, ZSWIM7, ZSWIM8, ZZEF1
